GO term: biosynthetic process of antibacterial peptides active against Gram-negative bacteria
Species: Mus musculus
Database: Gene Ontology annotations
Description: The chemical reactions and pathways resulting in the formation of an antibacterial peptide with activity against Gram-negative bacteria.
Identifier: GO:0002812
Parent terms: is a antibacterial peptide biosynthetic process; part of defense response to Gram-negative bacterium
Aspect: biological process
Evidence codes: IEA electronic annotation; ISO sequence orthology

Genes annotated directly (1):
- Elane (elastase, neutrophil expressed): involved in, IEA; ISO
